Organism: Gallus gallus
Source: Gene Ontology annotations
Aspect: biological process
Evidence codes: IEA electronic annotation

Genes annotated directly (1):
- SERPING1 (serpin family G member 1): involved in, IEA

GO term: negative regulation of complement activation, lectin pathway
Any process that stops, prevents, or reduces the rate of complement activation by the lectin pathway.
Identifier: GO:0001869
Synonyms: down regulation of complement activation, lectin pathway; down-regulation of complement activation, lectin pathway; downregulation of complement activation, lectin pathway; negative regulation of complement cascade, lectin pathway
Parent terms: is a regulation of complement activation, lectin pathway; is a negative regulation of innate immune response; is a negative regulation of complement activation
Regulates: negatively regulates complement activation, lectin pathway
